Organism: Gallus gallus
Source: Gene Ontology annotations
Aspect: biological process
Evidence codes: IBA biological aspect of ancestor; IEA electronic annotation

Genes annotated directly (6):
- C2CD3 (C2 domain containing 3 centriole elongation regulator): involved in, IBA; IEA
- CCDC14 (coiled-coil domain containing 14): involved in, IBA
- CEP192 (centrosomal protein 192): involved in, IEA; IBA
- KIAA0753 (KIAA0753): involved in, IBA; IEA
- PCM1 (pericentriolar material 1): involved in, IEA; IBA
- STIL (SCL/TAL1 interrupting locus): involved in, IBA

Genes annotated directly: involved in, IEA (7):
CEP78, CEP350, PIBF1, CEP131, HOOK3, BBS4, CEP250

Further genes annotated to more specific terms (2):
LRRC45 NUDCD3

GO term: protein localization to centrosome
A process in which a protein is transported to, or maintained at, the centrosome.
Identifier: GO:0071539
Synonyms: protein localisation to centrosome
Parent terms: is a protein localization to microtubule organizing center
Child terms with annotated genes: protein localization to centriolar satellite (1); protein localization to pericentriolar material (1)
